microRNA set: negative regulation of isotype switching (GO:0045829)
Species: Homo sapiens
Database: miEAA, GO Annotations indirect mature

microRNAs (3):
hsa-miR-4635, hsa-miR-526b-5p, hsa-miR-630
